Organism: Gallus gallus
Source: Gene Ontology annotations
Aspect: molecular function
Further genes annotated only to more specific terms: 430
Evidence codes: EXP inferred from experiment; IBA biological aspect of ancestor; IEA electronic annotation; IPI physical interaction

Genes annotated directly (6):
- SCARB1 (scavenger receptor class B member 1): enables, IBA
- TRPV4 (transient receptor potential cation channel subfamily V member 4): enables, EXP (has input ChEBI:34080) PMID:37443299; IPI with ChEBI:34080, ChEBI:73001 PMID:37443299
- BIN3 (bridging integrator 3): contributes to, IBA
- UNC119B: enables, IBA; IEA
- FIS1 (fission, mitochondrial 1): enables, IBA
- UNC119: enables, IBA; IEA

Genes annotated directly: enables, IEA (86):
- BPIFCB (BPI fold containing family C, member B)
- ACOT11 (acyl-CoA thioesterase 11)
- STARD13
- BPIFB4 (BPI fold containing family B member 4)
- LOC112532681 (BPI fold-containing family C protein-like)
- TWNK (twinkle mtDNA helicase)
- STARD4
- PRLR (prolactin receptor)
- PPARA (peroxisome proliferator activated receptor alpha)
- SPG20 (spastic paraplegia 20 (Troyer syndrome))
- TREM2 (triggering receptor expressed on myeloid cells 2)
- MTTPL (microsomal triglyceride transfer protein-like)
- STARD5
- LOC101750367 (BPI fold-containing family B member 4-like)
- SNF8 (SNF8, ESCRT-II complex subunit)
- ESYT3 (extended synaptotagmin 3)
- LOC422154 (PCTP-like protein-like)
- ACOT12 (acyl-CoA thioesterase 12)
- BPIFB2 (BPI fold containing family B member 2)
- STARD9
- ACBD6 (acyl-CoA binding domain containing 6)
- FER (fer (fps/fes related) tyrosine kinase)
- OSBPL8 (oxysterol binding protein like 8)
- APOA4 (apolipoprotein A4)
- STARD3
- BPIFB3 (BPI fold containing family B member 3)
- LBFABP (liver basic fatty acid binding protein)
- A0A8V0XCG4
- OSBPL6 (oxysterol binding protein like 6)
- PACSIN2 (protein kinase C and casein kinase substrate in neurons 2)
- FABP3 (fatty acid binding protein 3)
- ESYT2 (extended synaptotagmin 2)
- FABP9 (fatty acid binding protein 9)
- FABP6 (fatty acid binding protein 6)
- BPIFB6 (BPI fold containing family B member 6)
- ADORA2A (adenosine A2a receptor)
- DGKG (diacylglycerol kinase gamma)
- PLTP (phospholipid transfer protein)
- FABP5 (fatty acid binding protein 5)
- LOC112532644 (steroidogenic acute regulatory protein, mitochondrial-like)
- OSBPL5 (oxysterol binding protein like 5)
- PACSIN3 (protein kinase C and casein kinase substrate in neurons 3)
- ESYT1 (extended synaptotagmin 1)
- OSBPL3 (oxysterol binding protein like 3)
- FABP4 (fatty acid binding protein 4)
- BPIFB3L (BPI fold containing family B member 3 like)
- FABP
- OSBP2 (oxysterol binding protein 2)
- APOA5 (apolipoprotein A5)
- MVB12B (multivesicular body subunit 12B)
- STAR (steroidogenic acute regulatory protein)
- TEX2 (testis expressed 2)
- OSBPL7 (oxysterol binding protein like 7)
- RBP2 (retinol binding protein 2)
- CD36 (CD36 molecule)
- MTTP (microsomal triglyceride transfer protein)
- OSBPL1A (oxysterol binding protein like 1A)
- OSBPL10 (oxysterol binding protein like 10)
- STARD8
- PCTP (phosphatidylcholine transfer protein)
- STARD10
- APOA1 (apolipoprotein AI)
- PDZD8 (PDZ domain containing 8)
- APOC3 (apolipoprotein C3)
- CRABP2 (cellular retinoic acid binding protein 2)
- GLTP (glycolipid transfer protein)
- FABP2 (fatty acid binding protein 2)
- ANXA6 (annexin A6)
- OSBPL11 (oxysterol binding protein like 11)
- OSBPL9 (oxysterol binding protein like 9)
- APOD (apolipoprotein D)
- OSBP (oxysterol binding protein)
- CRABP1 (cellular retinoic acid binding protein 1)
- FYB1 (FYN binding protein 1)
- STARD3NL (STARD3 N-terminal like)
- OSBPL2 (oxysterol binding protein like 2)
- CETP (cholesteryl ester transfer protein)
- LOC419276 (bactericidal permeability-increasing protein-like)
- FABP1 (fatty acid binding protein 1)
- CERT1 (ceramide transporter 1)
- RBP1 (retinol binding protein 1)
- FABP7 (fatty acid binding protein 7)
- DLC1 (DLC1 Rho GTPase activating protein)
- A0A8V1A3P1
- APOA2 (apolipoprotein A-II)
- DGKA (diacylglycerol kinase alpha)

Genes annotated directly: enables, IEA; IBA (4):
- COQ9 (coenzyme Q9)
- LOC424199 (uncharacterized LOC424199)
- TEX2L (testis expressed 2)
- APOLD1 (apolipoprotein L domain containing 1)

GO term: lipid binding
Binding to a lipid.
Identifier: GO:0008289
Parent terms: is a binding
Child terms with annotated genes: lipopolysaccharide binding (21); steroid binding (68); fatty acid binding (23); phospholipid binding (295); triglyceride binding (2); isoprenoid binding (19); diacylglycerol binding (56); lipid antigen binding (2); sphingolipid binding (13); glycolipid binding (12); lipopeptide binding (7); fatty acid derivative binding (11)
